Organism: Homo sapiens
Source: TransmiR v3, ChIP-seq

Level 1: binding at a predicted promoter (170):
hsa-mir-196b, hsa-mir-548l, hsa-mir-6083, hsa-mir-5186, hsa-mir-29b-1, hsa-mir-486-2, hsa-mir-1537, hsa-mir-6076, hsa-mir-6504, hsa-mir-125b-1, hsa-mir-1262, hsa-mir-4511, hsa-mir-4729, hsa-mir-548aq, hsa-mir-3921, hsa-mir-3125, hsa-mir-4505, hsa-mir-3142, hsa-mir-4521, hsa-mir-4455, hsa-mir-1976, hsa-mir-6859-1, hsa-mir-548s, hsa-mir-3657, hsa-mir-5094,
hsa-mir-548aa-2, hsa-mir-7150, hsa-mir-6801, hsa-mir-3197, hsa-mir-6745, hsa-mir-4435-1, hsa-mir-4293, hsa-let-7a-2, hsa-mir-151a, hsa-mir-422a, hsa-mir-3934, hsa-mir-5197, hsa-mir-4771-2, hsa-mir-1226, hsa-mir-4280, hsa-mir-5584, hsa-mir-5705, hsa-mir-30e, hsa-mir-5002, hsa-mir-6859-3, hsa-mir-548c, hsa-mir-378h, hsa-mir-549a, hsa-mir-3122, hsa-mir-7109,
hsa-mir-3614, hsa-mir-345, hsa-mir-5587, hsa-mir-1908, hsa-mir-4787, hsa-mir-3124, hsa-mir-5706, hsa-mir-4737, hsa-mir-6782, hsa-mir-4470, hsa-mir-6844, hsa-mir-8082, hsa-mir-4663, hsa-mir-3176, hsa-mir-12133, hsa-mir-5009, hsa-mir-30a, hsa-mir-3196, hsa-mir-605, hsa-mir-649, hsa-mir-4276, hsa-mir-3159, hsa-mir-4259, hsa-mir-6085, hsa-mir-3174,
hsa-mir-4442, hsa-mir-1258, hsa-mir-4422, hsa-mir-5590, hsa-mir-874, hsa-mir-4439, hsa-mir-7844, hsa-mir-4701, hsa-mir-7112, hsa-mir-548u, hsa-mir-10526, hsa-mir-214, hsa-mir-6886, hsa-mir-640, hsa-mir-7973-2, hsa-mir-4746, hsa-mir-6859-2, hsa-mir-584, hsa-mir-10393, hsa-mir-7845, hsa-mir-4260, hsa-mir-199a-2, hsa-mir-3936, hsa-mir-4290, hsa-mir-5194,
hsa-mir-3150b, hsa-mir-6762, hsa-mir-3605, hsa-mir-5589, hsa-mir-8063, hsa-mir-3198-2, hsa-mir-6090, hsa-mir-5688, hsa-mir-5703, hsa-mir-661, hsa-mir-589, hsa-mir-548z, hsa-mir-3919, hsa-mir-6746, hsa-mir-3646, hsa-mir-4672, hsa-mir-4642, hsa-mir-6812, hsa-mir-10525, hsa-mir-122b, hsa-mir-4794, hsa-mir-6735, hsa-mir-4999, hsa-mir-1260b, hsa-mir-30c-1,
hsa-mir-1273c, hsa-mir-7849, hsa-mir-3660, hsa-mir-28, hsa-mir-100, hsa-mir-548v, hsa-mir-548av, hsa-mir-1303, hsa-mir-1277, hsa-mir-603, hsa-mir-4258, hsa-mir-1296, hsa-mir-629, hsa-mir-615, hsa-mir-6510, hsa-mir-8067, hsa-mir-550b-1, hsa-mir-146a, hsa-mir-601, hsa-mir-6875, hsa-mir-4799, hsa-mir-7973-1, hsa-mir-568, hsa-mir-7850, hsa-mir-4645,
hsa-mir-29a, hsa-mir-4519, hsa-mir-12118, hsa-mir-423, hsa-mir-6738, hsa-mir-4635, hsa-mir-6814, hsa-mir-6811, hsa-mir-644a, hsa-mir-1243, hsa-mir-7854, hsa-mir-620, hsa-mir-612, hsa-mir-6847, hsa-mir-548ax, hsa-mir-548b, hsa-mir-3148, hsa-mir-5689, hsa-mir-371b, hsa-mir-623

Level 2: binding at a promoter supported by high-throughput data (46):
hsa-mir-135b hsa-mir-194-1 hsa-mir-21 hsa-mir-215 hsa-mir-3134 hsa-mir-3162 hsa-mir-3163 hsa-mir-3611 hsa-mir-3916 hsa-mir-3940 hsa-mir-4307 hsa-mir-4457 hsa-mir-4496 hsa-mir-4506 hsa-mir-4515 hsa-mir-4690 hsa-mir-4706 hsa-mir-4748 hsa-mir-4796 hsa-mir-4800 hsa-mir-5088 hsa-mir-5187 hsa-mir-548bb hsa-mir-5690 hsa-mir-5692b
hsa-mir-5702 hsa-mir-571 hsa-mir-638 hsa-mir-639 hsa-mir-671 hsa-mir-6721 hsa-mir-6749 hsa-mir-6750 hsa-mir-6766 hsa-mir-6791 hsa-mir-6793 hsa-mir-6802 hsa-mir-6803 hsa-mir-6804 hsa-mir-6805 hsa-mir-6807 hsa-mir-6819 hsa-mir-6833 hsa-mir-6848 hsa-mir-6878 hsa-mir-769

Transcription factor: PBX4 (PBX homeobox 4)
